Organism: Homo sapiens
Source: Enrichr library Virus-Host PPI P-HIPSTer 2020
Set type: human proteins that interact, or are predicted to interact, with a virus or viral protein
Resource: http://phipster.org/

Genes (134):
REG1B, CLEC2D, PKD1, CD302, REG3A, PRG3, CLEC7A, CD207, HLA-A, ASGR2, REG3G, ACAN, CLEC2L, CLEC11A, KLRC1, CLEC2A, CXCL9, TAPBPL, A8MT79, CD1C, CCL14, BAG3, ULBP2, HLA-DRA, SFTPA1,
PSMD4, LY75, APP, FN1, CLEC17A, CD209, HSPA5, CD72, HLA-G, YWHAH, KLRF1, MRC2, HLA-C, IGFN1, CD69, CLEC3A, ATM, COL14A1, YWHAZ, B2M, CLEC9A, CLEC1A, HLA-DPA1, MYOM1, ULBP1,
KLRG2, HLA-B, HLA-H, KLRF2, CLEC18A, CHODL, CXCL5, KLRB1, FCGRT, COLEC11, YWHAB, COLEC12, VCAM1, CLEC4D, SRC, HLA-DQA2, CLEC12B, ICOSLG, CLEC6A, KLRG1, NCAN, PKD1L2, CXCL3, PABPC1, ITGA10,
CLEC4F, GRB2, CLEC4E, OLR1, CLEC3B, CLEC1B, SELL, MRC1, CLEC12A, SFTPD, PRG2, PFAS, RAET1L, REG4, STAT3, HFE, PKD1L3, CCL25, YWHAG, XCL2, CCL8, CLEC4C, THBD, MBL2, TNR,
CLEC5A, KLRC3, YWHAQ, CLEC4M, CSNK2A1, CLEC10A, HLA-E, CCL3L1, CD1E, KLRC2, PLA2R1, HLA-DRB1, HLA-DMA, VCAN, HLA-DRB3, COLEC10, KLRK1, BCAN, REG1A, HLA-F, ASGR1, CLEC18C, CLEC14A, CLEC4A, CLEC2B,
STAT1, KLRD1, CLEC4G, YWHAE, CCL28, SFN, CD248, FCER2, SFTPA2

Gene set: Ectromelia virus ERPV EEV c-type lectin-like protein
